Organism: Homo sapiens
Source: Gene Ontology annotations
Aspect: molecular function
Evidence codes: IDA direct assay

Genes annotated directly (1):
- MLDHR (mitochondrial lactate dehydrogenase regulator): enables, IDA PMID:33406399

GO term: L-lactate dehydrogenase inhibitor activity
Binds to and stops, prevents or reduces the activity of L-lactate dehydrogenase.
Identifier: GO:0160193
Parent terms: is a enzyme inhibitor activity
